GO term: mitochondrial respirasome assembly
Species: Candida albicans SC5314
Database: Gene Ontology annotations
Description: The aggregation, arrangement and bonding together of respiratory enzyme complexes I, III and IV of the mitochondrial inner membrane to form a large supercomplex.
Identifier: GO:0097250
Synonyms: mitochondrial respiratory chain supercomplex assembly; mitochondrial respiratory supercomplex assembly
Parent terms: is a mitochondrion organization; is a mitochondrial respiratory chain complex assembly
Aspect: biological process
Evidence codes: IBA biological aspect of ancestor

Genes annotated directly (1):
- CAALFM_C503800WA (uncharacterized protein): involved in, IBA
